Organism: Homo sapiens
Source: Probes & Drugs

Targets (4):
- ADRA2C (adrenoceptor alpha 2C): biochemical pActivity 6.28
- ADRA2B (adrenoceptor alpha 2B): biochemical pActivity 6.28
- PNMT (phenylethanolamine N-methyltransferase): biochemical pActivity 6.0
- ADRA2A (adrenoceptor alpha 2A): biochemical pActivity 6.28

Compound: PD178404
